Organism: Homo sapiens
Source: GenCC gene-disease validity submissions

Genes (1):
- RELT (RELT TNF receptor): moderate (autosomal recessive, Ambry Genetics); strong (autosomal recessive, Labcorp Genetics (formerly Invitae)) PMID:30506946; strong (autosomal recessive, PanelApp Australia) PMID:30506946

Disease: amelogenesis imperfecta, type 3C
Identifier: MONDO:0032717
